Organism: Homo sapiens
Source: Gene Ontology annotations
Aspect: biological process
Evidence codes: IDA direct assay; IEA electronic annotation; IMP mutant phenotype; NAS non-traceable author statement

Genes annotated directly (13):
- ATP6AP1 (ATPase H+ transporting accessory protein 1): involved in, NAS PMID:32001091
- ATP6AP2 (ATPase H+ transporting accessory protein 2): involved in, NAS PMID:32001091
- ATP6V0A2 (ATPase H+ transporting V0 subunit a2): involved in, NAS PMID:32001091
- ATP6V0B (ATPase H+ transporting V0 subunit b): involved in, NAS PMID:32001091
- ATP6V0C (ATPase H+ transporting V0 subunit c): involved in, NAS PMID:32001091
- ATP6V1A (ATPase H+ transporting V1 subunit A): involved in, NAS PMID:32001091
- ATP6V1D (ATPase H+ transporting V1 subunit D): involved in, NAS PMID:32001091
- ATP6V1F (ATPase H+ transporting V1 subunit F): involved in, NAS PMID:32001091
- ATP6V1H (ATPase H+ transporting V1 subunit H): involved in, NAS PMID:32001091
- RNASEK (ribonuclease K): involved in, NAS PMID:32001091
- SLC9A7 (solute carrier family 9 member A7): involved in, IDA PMID:11279194; IMP PMID:30335141
- SLC9A8 (solute carrier family 9 member A8): involved in, IDA PMID:15522866
- UBE3A (ubiquitin protein ligase E3A): involved in, IEA

Complexes and other annotated entities (1):
- Vacuolar proton translocating ATPase complex, ATP6V0A2 variant: involved in, NAS PMID:32001091

GO term: Golgi lumen acidification
Any process that reduces the pH of the Golgi lumen, corresponding to an increase in hydrogen ion concentration.
Identifier: GO:0061795
Synonyms: Golgi apparatus lumen acidification
Parent terms: is a intracellular pH reduction
